CACNA1A
Homo sapiens, miEAA, miRTarBase mature

microRNAs (58):
- hsa-miR-1224-3p
- hsa-miR-1231
- hsa-miR-1260a
- hsa-miR-1260b
- hsa-miR-147a
- hsa-miR-148a-5p
- hsa-miR-186-3p
- hsa-miR-188-5p
- hsa-miR-203a-5p
- hsa-miR-212-5p
- hsa-miR-2355-5p
- hsa-miR-335-3p
- hsa-miR-33a-3p
- hsa-miR-346
- hsa-miR-3671
- hsa-miR-370-3p
- hsa-miR-3911
- hsa-miR-4288
- hsa-miR-4307
- hsa-miR-4485-5p
- hsa-miR-4687-3p
- hsa-miR-4706
- hsa-miR-4734
- hsa-miR-4749-5p
- hsa-miR-4762-5p
- hsa-miR-4780
- hsa-miR-5087
- hsa-miR-515-5p
- hsa-miR-519d-5p
- hsa-miR-519e-5p
- hsa-miR-532-3p
- hsa-miR-548c-3p
- hsa-miR-5695
- hsa-miR-605-5p
- hsa-miR-607
- hsa-miR-623
- hsa-miR-632
- hsa-miR-642b-5p
- hsa-miR-644a
- hsa-miR-647
- hsa-miR-6516-3p
- hsa-miR-6747-3p
- hsa-miR-6752-3p
- hsa-miR-6778-3p
- hsa-miR-6780b-3p
- hsa-miR-6791-3p
- hsa-miR-6793-3p
- hsa-miR-6828-3p
- hsa-miR-6829-3p
- hsa-miR-6836-3p
- hsa-miR-6842-3p
- hsa-miR-6866-3p
- hsa-miR-6893-3p
- hsa-miR-7106-3p
- hsa-miR-7113-3p
- hsa-miR-744-5p
- hsa-miR-767-3p
- hsa-miR-7974
